cysteine-type peptidase activity (GO:0008234)
Homo sapiens, miEAA, GO Annotations indirect mature

microRNAs (323):
hsa-miR-3919, hsa-miR-5688, hsa-miR-548t-3p, hsa-miR-8077, hsa-miR-6516-5p, hsa-miR-30c-5p, hsa-miR-665, hsa-miR-4633-3p, hsa-miR-4733-5p, hsa-miR-192-5p, hsa-miR-4663, hsa-let-7i-5p, hsa-miR-125b-2-3p, hsa-miR-373-5p, hsa-miR-6129, hsa-miR-1827, hsa-let-7b-5p, hsa-miR-485-5p, hsa-miR-3163, hsa-miR-362-5p, hsa-miR-96-5p, hsa-miR-383-3p, hsa-miR-302f, hsa-miR-6501-3p, hsa-miR-744-5p,
hsa-miR-889-3p, hsa-miR-331-3p, hsa-miR-16-5p, hsa-miR-101-5p, hsa-miR-650, hsa-miR-10b-5p, hsa-miR-6771-5p, hsa-let-7e-5p, hsa-miR-371a-5p, hsa-let-7d-5p, hsa-miR-302a-5p, hsa-miR-4457, hsa-miR-92a-3p, hsa-miR-371b-5p, hsa-miR-4769-3p, hsa-miR-3606-3p, hsa-miR-6127, hsa-miR-411-5p, hsa-miR-3689d, hsa-miR-4709-3p, hsa-miR-6878-5p, hsa-miR-548ay-3p, hsa-miR-146a-5p, hsa-miR-4704-3p, hsa-miR-5682,
hsa-miR-92b-3p, hsa-miR-6083, hsa-miR-767-5p, hsa-miR-4684-5p, hsa-miR-4698, hsa-miR-877-5p, hsa-miR-4475, hsa-miR-190a-3p, hsa-miR-7854-3p, hsa-miR-612, hsa-miR-3682-5p, hsa-miR-877-3p, hsa-miR-2276-5p, hsa-miR-154-5p, hsa-miR-103a-3p, hsa-miR-3190-5p, hsa-miR-6732-3p, hsa-miR-5189-5p, hsa-miR-4282, hsa-miR-4433a-3p, hsa-miR-6847-3p, hsa-miR-4480, hsa-miR-7977, hsa-miR-500a-3p, hsa-miR-4434,
hsa-miR-6893-5p, hsa-miR-372-5p, hsa-miR-513a-3p, hsa-miR-143-3p, hsa-miR-940, hsa-miR-7850-5p, hsa-miR-28-5p, hsa-miR-642a-5p, hsa-miR-4510, hsa-miR-513c-3p, hsa-miR-6512-3p, hsa-miR-500b-3p, hsa-miR-4735-5p, hsa-miR-6511a-5p, hsa-miR-149-5p, hsa-miR-7162-3p, hsa-miR-495-3p, hsa-miR-4739, hsa-miR-95-5p, hsa-miR-4775, hsa-miR-3679-3p, hsa-miR-6500-5p, hsa-miR-4500, hsa-miR-7855-5p, hsa-miR-4773,
hsa-miR-361-5p, hsa-miR-5196-3p, hsa-miR-6746-5p, hsa-miR-19a-3p, hsa-miR-1909-5p, hsa-miR-6892-5p, hsa-miR-513b-5p, hsa-miR-4650-3p, hsa-miR-2115-3p, hsa-miR-5011-5p, hsa-miR-1256, hsa-miR-4799-5p, hsa-miR-4478, hsa-miR-1226-3p, hsa-miR-544a, hsa-miR-944, hsa-miR-7846-3p, hsa-miR-193b-3p, hsa-miR-186-5p, hsa-miR-29c-3p, hsa-miR-6133, hsa-miR-548s, hsa-miR-638, hsa-miR-219b-3p, hsa-miR-3675-3p,
hsa-miR-3149, hsa-miR-3139, hsa-miR-432-5p, hsa-miR-1321, hsa-miR-4516, hsa-miR-5699-3p, hsa-miR-98-5p, hsa-miR-3201, hsa-miR-505-3p, hsa-miR-4517, hsa-miR-8063, hsa-miR-4770, hsa-miR-106a-5p, hsa-miR-3926, hsa-miR-6808-5p, hsa-miR-3667-5p, hsa-miR-4291, hsa-miR-7157-5p, hsa-miR-4768-3p, hsa-miR-30a-5p, hsa-miR-5708, hsa-miR-545-3p, hsa-miR-222-3p, hsa-miR-19b-1-5p, hsa-let-7g-5p,
hsa-miR-6815-3p, hsa-miR-548n, hsa-miR-6134, hsa-miR-6515-5p, hsa-miR-455-3p, hsa-miR-374a-3p, hsa-miR-29a-3p, hsa-miR-296-5p, hsa-miR-6874-5p, hsa-miR-4649-3p, hsa-miR-196a-3p, hsa-miR-708-5p, hsa-miR-410-3p, hsa-miR-144-5p, hsa-miR-183-5p, hsa-miR-122-5p, hsa-miR-6079, hsa-miR-6895-3p, hsa-miR-1277-5p, hsa-miR-6130, hsa-miR-548c-3p, hsa-miR-1972, hsa-miR-4443, hsa-miR-6892-3p, hsa-let-7f-5p,
hsa-miR-6760-5p, hsa-miR-1287-3p, hsa-miR-6720-5p, hsa-miR-3605-5p, hsa-miR-548aa, hsa-miR-7703, hsa-miR-376a-3p, hsa-miR-4284, hsa-miR-6831-5p, hsa-miR-6849-3p, hsa-miR-6860, hsa-miR-483-3p, hsa-miR-1285-3p, hsa-miR-1236-5p, hsa-miR-548ap-3p, hsa-miR-3929, hsa-miR-4710, hsa-miR-1271-5p, hsa-miR-124-3p, hsa-miR-5000-5p, hsa-miR-548at-3p, hsa-miR-671-5p, hsa-miR-4310, hsa-miR-1283, hsa-miR-6735-3p,
hsa-miR-587, hsa-miR-4765, hsa-miR-330-3p, hsa-miR-502-5p, hsa-miR-6499-3p, hsa-miR-3611, hsa-miR-661, hsa-miR-4804-3p, hsa-miR-615-3p, hsa-let-7c-5p, hsa-miR-3927-3p, hsa-miR-590-3p, hsa-miR-4793-3p, hsa-miR-3187-5p, hsa-miR-155-5p, hsa-miR-1-3p, hsa-miR-224-5p, hsa-miR-6818-3p, hsa-miR-6088, hsa-miR-132-3p, hsa-miR-214-5p, hsa-miR-107, hsa-miR-6880-5p, hsa-miR-640, hsa-miR-26b-5p,
hsa-miR-2392, hsa-miR-4720-3p, hsa-miR-1180-3p, hsa-miR-19b-3p, hsa-miR-215-5p, hsa-miR-24-3p, hsa-miR-4696, hsa-miR-29b-3p, hsa-miR-3123, hsa-miR-106b-5p, hsa-miR-4717-5p, hsa-miR-3151-3p, hsa-miR-21-5p, hsa-miR-4722-5p, hsa-miR-548az-5p, hsa-miR-500a-5p, hsa-miR-484, hsa-miR-4729, hsa-miR-6744-5p, hsa-miR-4421, hsa-miR-593-3p, hsa-miR-6771-3p, hsa-miR-5703, hsa-miR-140-3p, hsa-miR-744-3p,
hsa-miR-6514-3p, hsa-miR-4458, hsa-miR-6817-5p, hsa-miR-1292-3p, hsa-miR-335-5p, hsa-miR-544b, hsa-miR-375-3p, hsa-miR-377-5p, hsa-miR-101-3p, hsa-miR-27b-3p, hsa-miR-3617-3p, hsa-let-7a-5p, hsa-miR-196a-5p, hsa-miR-128-3p, hsa-miR-6884-5p, hsa-miR-6851-5p, hsa-miR-320a-3p, hsa-miR-3160-3p, hsa-miR-4793-5p, hsa-miR-367-3p, hsa-miR-616-5p, hsa-miR-218-5p, hsa-miR-4537, hsa-miR-1247-3p, hsa-miR-5002-3p,
hsa-miR-4791, hsa-miR-6871-3p, hsa-miR-548as-3p, hsa-miR-25-3p, hsa-miR-6086, hsa-miR-4756-5p, hsa-miR-32-5p, hsa-miR-141-5p, hsa-miR-1229-3p, hsa-miR-766-3p, hsa-miR-655-5p, hsa-miR-6864-3p, hsa-miR-363-3p, hsa-miR-93-5p, hsa-miR-34a-5p, hsa-miR-1910-3p, hsa-miR-376b-3p, hsa-miR-3612, hsa-miR-6813-3p, hsa-miR-7160-5p, hsa-miR-4469, hsa-miR-943, hsa-miR-6894-5p, hsa-miR-3188, hsa-miR-548t-5p,
hsa-miR-561-3p, hsa-miR-5583-3p, hsa-miR-339-5p, hsa-miR-939-3p, hsa-miR-500b-5p, hsa-miR-508-5p, hsa-miR-451b, hsa-miR-10a-5p, hsa-miR-6811-3p, hsa-miR-199a-5p, hsa-miR-6721-5p, hsa-miR-7-5p, hsa-miR-3975, hsa-miR-1294, hsa-miR-210-3p, hsa-miR-658, hsa-miR-2053, hsa-miR-18a-3p, hsa-miR-2467-5p, hsa-miR-4533, hsa-miR-296-3p, hsa-miR-3672, hsa-miR-3202
